microRNA set: Zfp202
Species: Mus musculus
Database: miEAA, miRTarBase mature

microRNAs (3):
- mmu-miR-3473c
- mmu-miR-3473d
- mmu-miR-674-5p
